# MTF1

Organism: Homo sapiens
Source: miEAA, miRTarBase mature

microRNAs (49):
- hsa-miR-103a-3p
- hsa-miR-106a-5p
- hsa-miR-106b-5p
- hsa-miR-125b-5p
- hsa-miR-17-5p
- hsa-miR-190a-3p
- hsa-miR-202-5p
- hsa-miR-2054
- hsa-miR-20a-5p
- hsa-miR-20b-5p
- hsa-miR-32-5p
- hsa-miR-329-3p
- hsa-miR-337-3p
- hsa-miR-362-3p
- hsa-miR-3620-3p
- hsa-miR-3685
- hsa-miR-371b-5p
- hsa-miR-373-5p
- hsa-miR-384
- hsa-miR-3924
- hsa-miR-3941
- hsa-miR-3978
- hsa-miR-4789-5p
- hsa-miR-5007-5p
- hsa-miR-5011-5p
- hsa-miR-518d-5p
- hsa-miR-518e-5p
- hsa-miR-518f-5p
- hsa-miR-519a-5p
- hsa-miR-519b-5p
- hsa-miR-519c-5p
- hsa-miR-519d-3p
- hsa-miR-520c-5p
- hsa-miR-520g-5p
- hsa-miR-522-5p
- hsa-miR-523-5p
- hsa-miR-526a-5p
- hsa-miR-548an
- hsa-miR-548l
- hsa-miR-590-3p
- hsa-miR-603
- hsa-miR-616-5p
- hsa-miR-643
- hsa-miR-6865-3p
- hsa-miR-6879-3p
- hsa-miR-8485
- hsa-miR-92a-3p
- hsa-miR-92b-3p
- hsa-miR-93-5p
